MAPK3 (ERK1) activation
Homo sapiens, Harmonizome dataset Reactome Pathways 2024

Link: https://reactome.org/PathwayBrowser/#/R-HSA-110056
Set type: pathway
Association: protein-pathway associations from curated pathways
Measurement: association by literature curation

Genes (10):
MAP2K1, JAK2, IL6ST, IL6R, PTPN11, CDK1, JAK1, IL6, MAPK3, TYK2
